Organism: Homo sapiens
Source: Enrichr library Rummagene transcription factors
Set type: gene sets mined from supplementary tables of open-access papers
Resource: https://rummagene.com/

Genes (38):
- SSX9P (SSX family member 9, pseudogene)
- SSX3 (SSX family member 3)
- CHIC2 (cysteine rich hydrophobic domain 2)
- TPM4 (tropomyosin 4)
- OMD (osteomodulin)
- IL3 (interleukin 3)
- SSX4B (SSX family member 4B)
- FUS (FUS DNA/RNA binding protein)
- MAF (MAF bZIP transcription factor)
- EPOR (erythropoietin receptor)
- SSX7 (SSX family member 7)
- CREBBP (CREB binding lysine acetyltransferase)
- SSX8P (SSX family member 8, pseudogene)
- NDRG1 (N-myc downstream regulated 1)
- HOXA13 (homeobox A13)
- BCL9 (BCL9 transcription coactivator)
- SSX1 (SSX family member 1)
- CEP43 (centrosomal protein 43)
- ZMYM2 (zinc finger MYM-type containing 2)
- MNX1 (motor neuron and pancreas homeobox 1)
- ACSL6 (acyl-CoA synthetase long chain family member 6)
- TET1 (tet methylcytosine dioxygenase 1)
- NPM1 (nucleophosmin 1)
- PLAG1 (PLAG1 zinc finger)
- SSX2 (SSX family member 2)
- RALGDS (ral guanine nucleotide dissociation stimulator)
- ETS1 (ETS proto-oncogene 1, transcription factor)
- ASXL1 (ASXL transcriptional regulator 1)
- SSX6P (SSX family member 6, pseudogene)
- FLI1 (Fli-1 proto-oncogene, ETS transcription factor)
- SSX4 (SSX family member 4)
- PER1 (period circadian regulator 1)
- SSX2B (SSX family member 2B)
- ATF1 (activating transcription factor 1)
- SSX5 (SSX family member 5)
- CSF1 (colony stimulating factor 1)
- GPHN (gephyrin)
- NOTCH1 (notch receptor 1)

Gene set: PMC5995178-oncotarget-09-26417-s003.docx-0-KMT2A MLL KMT2A
Study: PMC5995178
